# kinetochore binding

Organism: Dictyostelium discoideum
Source: Gene Ontology annotations
Aspect: molecular function
Evidence codes: ISS sequence or structural similarity

Binding to a kinetochore, a proteinaceous structure on a condensed chromosome, beside the centromere, to which the spindle fibers are attached.

Genes annotated directly (1):
- kif4 (kinesin family member 4): enables, ISS

Identifier: GO:0043515
Parent terms: is a binding
